microRNA set: MCM9
Species: Homo sapiens
Database: miEAA, miRTarBase mature

microRNAs (49):
hsa-miR-1296-5p, hsa-miR-1827, hsa-miR-192-5p, hsa-miR-203a-3p, hsa-miR-215-5p, hsa-miR-24-3p, hsa-miR-2467-3p, hsa-miR-2909, hsa-miR-3160-3p, hsa-miR-34b-3p, hsa-miR-3613-3p, hsa-miR-3614-5p, hsa-miR-3664-3p, hsa-miR-371b-5p, hsa-miR-373-5p, hsa-miR-377-5p, hsa-miR-4257, hsa-miR-4284, hsa-miR-4453, hsa-miR-4487, hsa-miR-4512, hsa-miR-4538, hsa-miR-455-3p, hsa-miR-4695-5p, hsa-miR-4722-5p,
hsa-miR-4768-3p, hsa-miR-510-5p, hsa-miR-512-5p, hsa-miR-5186, hsa-miR-5579-3p, hsa-miR-558, hsa-miR-5693, hsa-miR-6086, hsa-miR-616-5p, hsa-miR-6499-3p, hsa-miR-6499-5p, hsa-miR-6500-3p, hsa-miR-6516-5p, hsa-miR-6750-3p, hsa-miR-6781-5p, hsa-miR-6808-5p, hsa-miR-6828-5p, hsa-miR-6840-3p, hsa-miR-6893-5p, hsa-miR-6895-5p, hsa-miR-7160-3p, hsa-miR-888-5p, hsa-miR-935, hsa-miR-940
